positive regulation of interleukin-16 production
Homo sapiens, Gene Ontology annotations

Any process that activates or increases the frequency, rate, or extent of interleukin-16 production.

Identifier: GO:0032739
Synonyms: positive regulation of IL-16 production; up regulation of interleukin-16 production; up-regulation of interleukin-16 production; upregulation of interleukin-16 production
Parent terms: is a positive regulation of cytokine production; is a regulation of interleukin-16 production
Regulates: positively regulates interleukin-16 production
Aspect: biological process
Evidence codes: IDA direct assay

Genes annotated directly (1):
- IL17A (interleukin 17A): acts upstream of or within, IDA (causally upstream of positive regulation of inflammatory response; occurs in nasopharyngeal epithelial cell; has input IL16) PMID:29734196
